Gene set: MIR640
Species: Homo sapiens
Database: MSigDB 2026.2.Hs, miRDB microRNA targets
Description: Genes predicted to be targets of miRBase v22 microRNA hsa-miR-640 in miRDB v6.0 with MirTarget v4 prediction scores > 80 (high confidence targets).
Publication: PMID 31504780

Members (56):
- ADPRM (ADP-ribose/CDP-alcohol diphosphatase, manganese dependent)
- REEP5 (receptor accessory protein 5)
- UTP3 (UTP3 small subunit processome component)
- SF3B1 (splicing factor 3b subunit 1)
- RUMY1 (regulator of UNG2 and MKLN1 interacting yippee protein 1)
- RUMY4 (RUMY family member 4)
- COX7A2 (cytochrome c oxidase subunit 7A2)
- TNPO1 (transportin 1)
- RUMY2 (RUMY family member 2)
- ZSWIM5 (zinc finger SWIM-type containing 5)
- MAP3K1 (mitogen-activated protein kinase kinase kinase 1)
- PLPP3 (phospholipid phosphatase 3)
- TM9SF3 (transmembrane 9 superfamily member 3)
- IGF2BP3 (insulin like growth factor 2 mRNA binding protein 3)
- PUS10 (pseudouridine synthase 10)
- SPINK8 (serine peptidase inhibitor Kazal type 8 (putative))
- WDR43 (WD repeat domain 43)
- EXOSC3 (exosome component 3)
- HIF1A (hypoxia inducible factor 1 subunit alpha)
- CCNG1 (cyclin G1)
- PHLDA1 (pleckstrin homology like domain family A member 1)
- SVOP (SV2 related protein)
- TPT1 (tumor protein, translationally-controlled 1)
- TADA2B (transcriptional adaptor 2B)
- HNRNPH3 (heterogeneous nuclear ribonucleoprotein H3)
- SPAM1 (sperm adhesion molecule 1)
- GIGYF2 (GRB10 interacting GYF protein 2)
- DMAC1 (distal membrane arm assembly component 1)
- RUMY3 (RUMY family member 3)
- GNPDA1 (glucosamine-6-phosphate deaminase 1)
- VLDLR (very low density lipoprotein receptor)
- KATNA1 (katanin catalytic subunit A1)
- PTPN9 (protein tyrosine phosphatase non-receptor type 9)
- ING5 (inhibitor of growth family member 5)
- USH2A (usherin)
- MARK2 (microtubule affinity regulating kinase 2)
- GPM6B (glycoprotein M6B)
- LSM12 (LSM12 homolog)
- DCAF6 (DDB1 and CUL4 associated factor 6)
- ABI3BP (ABI family member 3 binding protein)
- SOX6 (SRY-box transcription factor 6)
- KLHL12 (kelch like family member 12)
- ISCA1 (iron-sulfur cluster assembly 1)
- ZNF157 (zinc finger protein 157)
- WARS2 (tryptophanyl tRNA synthetase 2, mitochondrial)
- SLC25A46 (solute carrier family 25 member 46)
- ZFP91 (ZFP91 zinc finger protein, atypical E3 ubiquitin ligase)
- NELL1 (neural EGFL like 1)
- TENT4B (terminal nucleotidyltransferase 4B)
- PPP6R3 (protein phosphatase 6 regulatory subunit 3)
- ZBTB24 (zinc finger and BTB domain containing 24)
- GID8 (GID complex subunit 8 homolog)
- TRIM33 (tripartite motif containing 33)
- BNIP3 (BCL2 interacting protein 3)
- RNF168 (ring finger protein 168)
- TKTL1 (transketolase like 1)
